GO term: NADP binding
Species: Candida albicans SC5314
Database: Gene Ontology annotations
Description: Binding to nicotinamide-adenine dinucleotide phosphate, a coenzyme involved in many redox and biosynthetic reactions; binding may be to either the oxidized form, NADP+, or the reduced form, NADPH.
Identifier: GO:0050661
Synonyms: nicotinamide adenine dinucleotide phosphate binding
Parent terms: is a adenyl nucleotide binding
Child terms with annotated genes: NADP+ binding (1)
Aspect: molecular function
Evidence codes: IBA biological aspect of ancestor; IEA electronic annotation

Genes annotated directly (3):
- CAALFM_C505140WA (2-dehydropantoate 2-reductase): enables, IBA
- DFR1 (dihydrofolate reductase): enables, IEA; IBA
- GND1 (phosphogluconate dehydrogenase (decarboxylating)): enables, IEA; IBA

Genes annotated directly: enables, IEA (17):
GLR1 HPD1 HOM6 HOM2 FMO1 ZWF1 CAALFM_C305840WA TYR1 PRO2 CAALFM_C207840WA SSP96 FMO2 CAALFM_C111290WA TDH3 OYE32 CAALFM_C101190CA IFK2

Further genes annotated to more specific terms (1):
ARG5,6
